medial subhabenular nucleus
Mus musculus, Enrichr library Allen Brain Atlas

Set type: genes expressed above or below the brain average in a brain structure
Resource: http://www.brain-map.org/

Up-regulated or higher (301):
1700024G13Rik, Abca4, Adgrf4, Agbl5, Aifm3, Ak7, Akna, Akr7a5, Aldh16a1, Aldh4a1, Amigo2, Ankrd23, Ano1, Apba1, Arid1b, Arl4a, Asb14, Ascc1, Atp11a, Axin2, Bdh2, Btnl9, C11ORF88, C15ORF26, C17ORF80,
C1ORF189, C20ORF96, C22ORF23, C7ORF25, C9ORF117, Ca9, Cables1, Cacfd1, Cbln2, Cbln4, Ccar1, Ccdc180, Cd63, Cd9, Cdhr4, Cds2, Cemip2, Cfap100, Chrna3, Chrnb3, Chst10, Chst2, Chst7, CLEC18B, Cnmd,
Cnnm2, Cnst, Col5a3, Cr1l, Crb1, Creg1, Cspp1, Csrp2, Ctnnbip1, Ctsc, Cubn, Cul4b, Cyth2, Dalrd3, Dcdc5, Ddhd1, Dennd2b, Dnai3, Dnai4, Dnajb13, Dnase1, Dpysl5, Drc11, Dvl1, Dynlrb2,
Dynlt4, Eef2kmt, Efhc1, Egf, Elfn1, Elmo3, Enkur, Epha1, Ephx1, Fads1, Fads2, Fah, Fhad1, Flt3l, Foxj1, Frmpd2, Fut7, Fxr2, Gabbr1, Gabbr2, Gbx2, Gdpd5, Gns, Gpr139, Gpr151,
Gpr4, Grip1, Grm2, Gstk1, Gstm2, Haus1, Hc, Hdac8, Hdgfl2, Hipk1, Hjv, Hmcn1, Hnrnph3, Hsd17b12, Id4, Idh2, Ift81, Igsf5, Inhbe, Inmt, Insl6, Ints3, Iqub, Irx2, Itga9,
Itgb2, Kcng2, Kcnh8, Kcnmb1, Kctd8, Kdm6a, Kiss1r, Klhdc8b, Klk14, Kremen1, Krt71, Lama5, Lamc3, Lctl, Lefty2, Lgals3bp, Lhfpl2, Lhfpl3, Lman1l, LOC102723899, LOC728763, Lratd2, Lrp6, Lrp8, Lrrc36,
Lrrc3b, Lrrc46, Lrrc55, Lsg1, Ly6g5b, Man2b2, Maoa, Maob, Map3k6, Mark4, Mcub, Meig1, Mettl27, Mgat4a, Mgat4c, Minar1, Mitf, Mkln1, Mlf1, Mme, Mmp8, Mmut, Mrrf, Msi1, Msx1,
Mus81, Musk, Myo7a, Mzf1, Nadk, Necab3, Nectin2, Nek7, Nfam1, Nfkb2, Nid2, Nkd1, Nlrc5, Nos2, Npr1, Npr2, Nptx2, Nrp2, Nt5c2, Ntsr2, Odad1, Odad2, Oprm1, Id3, Or2ag1,
Oxa1l, P2ry1, Parp4, Patl2, Pcdhgb7, Pcolce, Pdia4, Pgap1, Phf5a, Pip5k1b, Pkib, Plch2, Pltp, Pmvk, Pnp, Postn, Pou4f1, Ppil6, Ppp1r11, Prelp, Prkar2a, Prkcq, Prss36, Ptpdc1, Rcn1,
Rest, Rgma, Rin3, Ring1, Robo1, Rsbn1l, Rspo3, Rspo4, Rxfp2, Samd11, Scgn, Scrn1, Scube1, Scube3, Sema3d, Serpinf2, Sh3bp4, Slc18a3, Slc24a5, Slc29a1, Slc2a1, Slc31a1, Slc39a12, Slitrk6, Smpdl3a,
Snx29, Snx31, Sorbs3, Spag16, Spata18, Spdef, Spen, Stk33, Stxbp4, Tac2, Tacc3, Tacr1, Tbkbp1, Tbx22, Tcf7l2, Tdrd1, Tekt1, Tfrc, Tgfb2, Thsd7a, Timp3, Tlcd4, Tm4sf20, Tm7sf3, Tmem131l,
Tmem160, Tmem176a, Tmem176b, Tmem212, Tmem87b, Tnks, Trpv4, Tspan4, Ttc29, Ttll6, Ttll8, Ubap2, Ube2e3, Ube2t, Ubxn10, UGT2B7, Vav2, Vwa3a, Wdfy1, Wdr91, Wfikkn2, Zbtb11, Zfp277, Zic1, Zmym4,
ZNF384

Down-regulated or lower (300):
Acer3, Adcy3, Adm, Adrb2, Ahsg, Akap3, Alg9, Apoa5, Art3, Asgr1, Atp2a3, Atp2b2, Bcl7b, Bfar, Bid, Bmper, Bpifb1, Brix1, Bud23, C11ORF53, C12ORF5, C15ORF52, C16ORF86, C1ORF68, C1ql4,
C21ORF91, C2ORF47, C4ORF22, C5ORF22, C6ORF203, C9ORF16, Camk2g, Capn3, Casp14, Cby3, Ccdc14, Ccdc8, Cckar, Cckbr, CCL21, Ccpg1, Ccr1, Cd302, Cd4, Cdc42ep3, Cdc50b, Ceacam1, Celsr2, Chpf, Clip1,
Clip4, Cmklr1, Cndp2, Cnih3, Col23a1, Col4a2, Cops8, Cpap, Crhr1, Crispld2, Csrnp1, Csrnp2, Ctf1, CXORF21, Cyth4, Dact2, Dcaf17, Ddx46, Def6, Dele1, Dennd2c, Det1, Dgkk, Dlx5, Dnajb4,
Dpf2, Dvl2, Ecm1, Efna3, Entpd6, Eps15l1, Fam168b, Fam199x, Fam89b, Fastkd5, Fbxl20, Fbxo2, Fgf20, Fkbp8, Foxb1, Foxd3, Fshb, Ftsj1, Gabrp, Gad1, Gad2, Gadl1, Galnt11, Ganc, Gdf7,
Gdi2, Gfi1b, Gjd2, Glra4, Gnb5, Gpatch1, Gpr87, Grhpr, Gtf2a1l, Hemk2, Hes6, Hhipl1, Hlcs, Hnf1b, Hs3st1, Htra1, Igf2bp2, Igf2bp3, Il17rd, Jaml, Junb, Kcna1, Kcna3, Kdm5d, Kif20a,
Kifc1, Kin, Kit, Krt80, L2hgdh, Lair1, Lamb3, Larp4b, Lcmt1, Letmd1, Lgals2, LOC100505478, Lrrc26, Lrrc49, Lrrtm3, Lsm2, Lsm4, Ly86, Lyzl6, Mapre1, Marchf10, Marchf2, Mark2, Meis2, Melk,
Mettl6, Mia2, Micu1, Mindy2, Mogs, Mrpl3, Mrpl45, Mrps12, Msrb2, Mtf1, Myh14, Myo1c, Mypn, Naa10, Nek2, Niban1, Nme1, Nmrk1, Nnmt, Nqo2, Nr4a1, Nrap, Nsun5, Nuak1, Nudt15,
Nudt9, Odf4, Osbpl6, P2ry2, Pcdhb12, Pde4a, Pfkfb3, Phactr1, Phtf1, Plekha1, Plk1, Pllp, Plxnd1, Pnck, Pnoc, Pofut1, Rbp7, Pphln1, Prelid3a, Rax, Procr, Prom2, Ptpn22, Ptprt, Pwwp2b,
Pxk, Pxn, Rabep2, Rapgef3, Rarres1, Rc3h1, Rel, Rerg, Rfk, Rps13, Rrp12, Rtn2, Rundc1, Rusc1, Saa1, Samd15, Sbsn, Scamp3, Sdf2l1, Sftpd, Shb, Shisa5, Shroom2, Siglecg, Sigmar1,
Slc16a14, Slc28a2, Slc32a1, Slc34a2, Slc35b2, Slc36a1, Slc45a3, Slc9a8, Snrpb2, Snu13, Snx7, Sost, Ssbp2, Sstr3, St8sia5, Stn1, Sytl5, Tac1, Taf2, Taok3, Tbl3, Tbx15, Tbxas1, Tcea3, Tead2,
Tex10, Tfcp2l1, Tgfbr3, Tgm5, Thtpa, Tmem101, Tmem120a, Tmem125, Tmem128, Tmem143, Tmem65, Tnfrsf12a, Tnnt3, Trappc1, Trdmt1, Trib2, Trim50, Trnau1ap, Tssc4, TSSK1B, Tufm, Tuft1, Twf1, Txlna, Txn1,
Tyms, Ubash3b, Ube2b, Ube2e2, Uck2, Ulk4, Usp20, Vamp4, Vcpip1, Vdr, Vldlr, Washc1, Wdr18, Wdr62, Wdr70, Wdr72, Wee2, Wfdc2, Wnt1, Zc3hc1, Zfat, Zfp24, Zfp750, Zik1, Znrf2
